Disease: cerebral cavernous malformation 2
Species: Rattus norvegicus
Database: Rat Genome Database disease ontology annotations
Description: A cerebral cavernous malformation that has material basis in mutation in the CCM2 gene on chromosome 7p13.
Identifier: DOID:0060670
Synonyms: CCM2; CCM2-related condition; CCM2-related disorders; cerebral cavernous malformations 2
Parent terms: is a autosomal dominant disease; is a intellectual disability; is a Familial Cerebral Cavernous Malformation; is a Micrognathism
Evidence codes: ISO sequence orthology; ISS sequence or structural similarity

Genes annotated directly (1):
- Ccm2 (CCM2 scaffold protein): ISO from CTD; ISO from OMIM; ISO from ClinVar PMID:14624391; 1 more
